positive regulation of signal transduction
Macaca mulatta, Gene Ontology annotations

Any process that activates or increases the frequency, rate or extent of signal transduction.

Identifier: GO:0009967
Synonyms: up regulation of signal transduction; up-regulation of signal transduction; upregulation of signal transduction
Parent terms: is a regulation of signal transduction; is a positive regulation of cell communication; is a positive regulation of signaling; is a positive regulation of response to stimulus
Regulates: positively regulates signal transduction
Child terms with annotated genes: positive regulation of cytokine-mediated signaling pathway (41); positive regulation of abscisic acid-activated signaling pathway (1); positive regulation of platelet-derived growth factor receptor signaling pathway (6); positive regulation of Wnt signaling pathway (109); positive regulation of vascular endothelial growth factor receptor signaling pathway (5); positive regulation of lipopolysaccharide-mediated signaling pathway (9); positive regulation of insulin-like growth factor receptor signaling pathway (2); positive regulation of fibroblast growth factor receptor signaling pathway (4); positive regulation of G protein-coupled receptor signaling pathway (26); positive regulation of Notch signaling pathway (28); positive regulation of smoothened signaling pathway (31); positive regulation of insulin receptor signaling pathway (13); positive regulation of antigen receptor-mediated signaling pathway (21); positive regulation of neurotrophin TRK receptor signaling pathway (3); positive regulation of Fc receptor mediated stimulatory signaling pathway (3); positive regulation of growth hormone receptor signaling pathway (2); positive regulation of pattern recognition receptor signaling pathway (78); positive regulation of transmembrane receptor protein serine/threonine kinase signaling pathway (77); positive regulation of glutamate receptor signaling pathway (6); positive regulation of vascular endothelial growth factor signaling pathway (13); positive regulation of ERBB signaling pathway (25); positive regulation of ephrin receptor signaling pathway (1); positive regulation of sphingolipid mediated signaling pathway (1); positive regulation of hepatocyte growth factor receptor signaling pathway (1); positive regulation of intracellular signal transduction (817); positive regulation of glucose mediated signaling pathway (3); positive regulation of receptor signaling pathway via STAT (33); positive regulation of CD40 signaling pathway (1); positive regulation of excitatory postsynaptic potential (11); positive regulation of integrin-mediated signaling pathway (8); positive regulation of apoptotic signaling pathway (79); positive regulation of semaphorin-plexin signaling pathway (1)
Aspect: biological process
Further genes annotated only to more specific terms: 1134
Evidence codes: IBA biological aspect of ancestor; IEA electronic annotation; ISS sequence or structural similarity

Genes annotated directly (2):
- ADIPOQ (adiponectin, C1Q and collagen domain containing): involved in, ISS
- CDKN2AIP (CDKN2A interacting protein): involved in, IBA; IEA

Genes annotated directly: involved in, IEA (20):
- GATA3 (GATA binding protein 3)
- DLG5 (discs large MAGUK scaffold protein 5)
- RNF220 (ring finger protein 220)
- PRKCA (protein kinase C alpha)
- TEK (TEK receptor tyrosine kinase)
- SCUBE3 (signal peptide, CUB domain and EGF like domain containing 3)
- LRRK1 (leucine rich repeat kinase 1)
- PRKCB (protein kinase C beta)
- SMURF1 (SMAD specific E3 ubiquitin protein ligase 1)
- IRS1 (insulin receptor substrate 1)
- SMURF2 (SMAD specific E3 ubiquitin protein ligase 2)
- SBNO1 (strawberry notch homolog 1)
- ADGRG1 (adhesion G protein-coupled receptor G1)
- VPS35 (VPS35 retromer complex component)
- NOTCH2 (notch receptor 2)
- AXL (AXL receptor tyrosine kinase)
- CD86 (CD86 molecule)
- CASP8 (caspase 8)
- LIMS1 (LIM zinc finger domain containing 1)
- ILK (integrin linked kinase)
